abolished chromatin binding
Schizosaccharomyces pombe, PomBase single-locus phenotype annotations

A molecular function phenotype in which chromatin binding by a gene product (usually a protein) in a mutant does not occur. The affected gene product may be encoded by the mutated gene, or by a different gene, and may normally bind DNA, protein, or both in chromatin.

Identifier: FYPO:0001093
Synonyms: abolished chromatin association; chromatin binding abolished
Parent terms: is a abnormal chromatin binding
Child terms with annotated genes: abolished chromatin binding at centromere central core (1); abolished chromatin binding at promoter region (2)

Genes whose perturbation gives this phenotype (11):
- cdc10 (DNA-binding transcription factor, MBF transcription factor complex subunit Cdc10): cdc10-129 (amino_acid_mutation, Not assayed or wild type, microscopy) PMID:12972571
- cdc13 (G2/M B-type cyclin Cdc13): cdc13+ (wild_type, Knockdown, microscopy) PMID:12972571
- cdc23 (MCM-associated protein Mcm10): cdc23-tstd (fusion_or_chimera, Knockdown, microscopy) PMID:12972571
- cuf2 (Cu metalloregulatory transcription factor Cuf2): cuf2-R19Q (amino_acid_mutation, Not assayed or wild type, Chromatin immunoprecipitation experiment) PMID:23628763
- dcr1 (dicer): dcr1delta (deletion, Other) PMID:21151114
- hht2 (histone H3 h3.2): hht2-H113D (amino_acid_mutation, Knockdown, Other) PMID:31584934
- hsk1 (Dbf4(Dfp1)-dependent protein kinase Hsk1): hsk1-89 (amino_acid_mutation, Not assayed or wild type, microscopy) PMID:12972571
- mcm4 (MCM DNA helicase complex subunit Mcm4): mcm4-tstd (fusion_or_chimera, Knockdown, microscopy) PMID:12972571
- pap1 (DNA-binding transcription factor, oxidative stress-responsive Pap1/Caf3): pap1-C532T (amino_acid_mutation, Not assayed or wild type, Chromatin immunoprecipitation experiment) PMID:23525001; pap1-C278A (amino_acid_mutation, Not assayed or wild type, Chromatin immunoprecipitation experiment) PMID:23525001; pap1-C285S (amino_acid_mutation, Not assayed or wild type, Chromatin immunoprecipitation experiment) PMID:23525001
- psf1 (GINS complex subunit Psf1): psf1-HBD (fusion_or_chimera, Not assayed or wild type, Other) PMID:19109429
- sgo1 (shugoshin Sgo1): sgo1-K298I (amino_acid_mutation, Not assayed or wild type, Chromatin immunoprecipitation experiment) PMID:19965387; sgo1-P293H (amino_acid_mutation, Not assayed or wild type, Chromatin immunoprecipitation experiment) PMID:19965387

Further genes annotated to more specific terms (3):
lsd1 lem2 lsd2
